Organism: Homo sapiens
Source: Gene Ontology annotations
Aspect: molecular function
Evidence codes: IBA biological aspect of ancestor; IDA direct assay; IEA electronic annotation; IMP mutant phenotype; ISS sequence or structural similarity; TAS traceable author statement

Genes annotated directly (19):
- ASPG (asparaginase): enables, ISS
- BAAT (bile acid-CoA:amino acid N-acyltransferase): enables, IDA PMID:12239217; IBA; IEA
- DBT (dihydrolipoamide branched chain transacylase E2): enables, TAS; IEA
- DGAT2L6 (diacylglycerol O-acyltransferase 2 like 6): enables, IEA; IBA
- LIPT1 (lipoyltransferase 1): enables, TAS; IEA
- MBOAT4 (membrane bound ghrelin O-acyltransferase MBOAT4): enables, IDA PMID:18443287; IDA PMID:24045953; IDA PMID:25562443; IDA PMID:28134508; 2 more
- MBOAT7 (membrane bound acylglycerophosphatidylinositol O-acyltransferase MBOAT7): enables, IMP PMID:18094042; IDA PMID:18772128; ISS; IEA
- PLA2G15 (phospholipase A2 group XV): enables, IDA PMID:20410020; IDA PMID:29724779; IEA; ISS; 1 more
- PLA2G4A (phospholipase A2 group IVA): enables, IDA PMID:7794891
- PLA2G4C (phospholipase A2 group IVC): enables, IDA PMID:15944408; IDA PMID:19501189
- PLA2G4E (phospholipase A2 group IVE): enables, IDA PMID:29447909
- PLAAT1 (phospholipase A and acyltransferase 1): enables, IDA (has input phosphatidylethanolamine) PMID:21880860; IDA (has input 1-lysophosphatidylcholine) PMID:21880860; IDA PMID:22825852; IDA PMID:27623847; 2 more
- PLAAT2 (phospholipase A and acyltransferase 2): enables, IDA PMID:22825852; IBA; IEA
- PLAAT3 (phospholipase A and acyltransferase 3): enables, IDA PMID:22825852; IBA; IEA
- PLAAT4 (phospholipase A and acyltransferase 4): enables, IDA PMID:22825852; IBA; IEA
- PLAAT5 (phospholipase A and acyltransferase 5): enables, IDA PMID:19000777; IDA PMID:22825852; IBA; IEA
- PLD3 (phospholipase D family member 3): enables, IDA (has input 1-oleoyl-sn-glycerol; has input CHEBI:232394; has output (S,S)-bis-(3-oleoylglycero)-1-phosphate(1-); has output glycerol; part of positive regulation of intralumenal vesicle formation) PMID:39423811; IEA
- PLD4 (phospholipase D family member 4): enables, IDA (has input 1-oleoyl-sn-glycerol; has input CHEBI:232394; has output (S,S)-bis-(3-oleoylglycero)-1-phosphate(1-); has output glycerol) PMID:39423811; IEA
- PNPLA1 (patatin like domain 1, omega-hydroxyceramide transacylase): enables, IMP PMID:27751867; IBA

Genes annotated directly: enables, IBA (4):
- GLYATL1 (glycine-N-acyltransferase like 1)
- GLYATL1B (glycine-N-acyltransferase like 1B)
- GLYATL2 (glycine-N-acyltransferase like 2)
- GLYATL3 (glycine-N-acyltransferase like 3)

Genes annotated directly: enables, IEA (64):
DGAT1 NAT10 LPCAT2 SCP2 NAT14 NAA30 ACAA1 ELOVL2 SOAT1 MBOAT2 NAT9 OXSM SAT1 KAT2B AWAT2 GPAT4 LCAT ACAA2 LPCAT4 NAT16 GNPNAT1 ACAT1 OSGEPL1 NAA80 LPCAT3
HADHB KAT2A DGAT2 ELP3 GPAT3 OSGEP MOGAT2 SIRT3 MOGAT1 SIRT4 GPAM MOGAT3 NAGS AWAT1 NAA20 KAT14 ASPNAT GPAT2 NAA10 AANAT ELOVL6 CERS2 NAT8B SATL1 NAT8
NAA60 ACAT2 SAT2 LRAT SIRT5 MBOAT1 NAA40 GNPAT PORCN NAA11 SOAT2 NAA50 LPCAT1 CERS1

Genes annotated directly: enables, TAS (4):
HHAT LCLAT1 PIGW TAFAZZIN

Further genes annotated to more specific terms (141):
- GCAT (glycine C-acetyltransferase)
- SPTLC1 (serine palmitoyltransferase long chain base subunit 1)
- CLOCK (clock circadian regulator)
- ZDHHC15 (zDHHC palmitoyltransferase 15)
- ATAT1 (alpha tubulin acetyltransferase 1)
- ACSM4 (acyl-CoA synthetase medium chain family member 4)
- ATF2 (activating transcription factor 2)
- AGPAT3 (1-acylglycerol-3-phosphate O-acyltransferase 3)
- ING4 (inhibitor of growth family member 4)
- BRD1 (bromodomain containing 1)
- TGM2 (transglutaminase 2)
- ZDHHC22 (zDHHC palmitoyltransferase 22)
- ZDHHC24 (zDHHC palmitoyltransferase 24)
- ACSM2A (acyl-CoA synthetase medium chain family member 2A)
- ABHD4 (abhydrolase domain containing 4, N-acyl phospholipase B)
- SIRT6 (sirtuin 6)
- ELOVL3 (ELOVL fatty acid elongase 3)
- ZDHHC11 (zDHHC palmitoyltransferase 11)
- TLCD3B (TLC domain containing 3B)
- TAF9 (TATA-box binding protein associated factor 9)
- TAF10 (TATA-box binding protein associated factor 10)
- GTF3C4 (general transcription factor IIIC subunit 4)
- CDY2A (chromodomain Y-linked 2A)
- LPGAT1 (lysophosphatidylglycerol acyltransferase 1)
- ACSM2B (acyl-CoA synthetase medium chain family member 2B)
- ZDHHC2 (zDHHC palmitoyltransferase 2)
- EP300 (EP300 lysine acetyltransferase)
- YKT6 (YKT6 vesicular SNARE protein)
- PAFAH2 (platelet activating factor acetylhydrolase 2)
- NMT2 (N-myristoyltransferase 2)
- PNPLA4 (patatin like domain 4, phospholipase and triacylglycerol lipase)
- CRAT (carnitine O-acetyltransferase)
- ZDHHC18 (zDHHC palmitoyltransferase 18)
- NAT2 (N-acetyltransferase 2)
- ZDHHC4 (zDHHC palmitoyltransferase 4)
- PNPLA3 (patatin like domain 3, 1-acylglycerol-3-phosphate O-acyltransferase)
- CLN5 (CLN5 lysosomal BMP synthase)
- SPTSSA (serine palmitoyltransferase small subunit A)
- AGPAT5 (1-acylglycerol-3-phosphate O-acyltransferase 5)
- ZDHHC12 (zDHHC palmitoyltransferase 12)
- NCOA3 (nuclear receptor coactivator 3)
- SPTLC2 (serine palmitoyltransferase long chain base subunit 2)
- BRPF1 (bromodomain and PHD finger containing 1)
- IFNB1 (interferon beta 1)
- ABHD14A (abhydrolase domain containing 14A)
- ZDHHC17 (zDHHC palmitoyltransferase 17)
- USP22 (ubiquitin specific peptidase 22)
- ZDHHC7 (zDHHC palmitoyltransferase 7)
- SIRT1 (sirtuin 1)
- TAF1L (TATA-box binding protein associated factor 1 like)
- ZDHHC8 (zDHHC palmitoyltransferase 8)
- SPHK1 (sphingosine kinase 1)
- ZDHHC19 (zDHHC palmitoyltransferase 19)
- PAFAH1B2 (platelet activating factor acetylhydrolase 1b catalytic subunit 2)
- AGPAT2 (1-acylglycerol-3-phosphate O-acyltransferase 2)
- SPTLC3 (serine palmitoyltransferase long chain base subunit 3)
- NAA16 (N-alpha-acetyltransferase 16, NatA auxiliary subunit)
- HADHA (hydroxyacyl-CoA dehydrogenase trifunctional multienzyme complex subunit alpha)
- SIRT2 (sirtuin 2)
- ELOVL7 (ELOVL fatty acid elongase 7)
- KAT5 (lysine acetyltransferase 5)
- CHAT (choline O-acetyltransferase)
- ALAS2 (5'-aminolevulinate synthase 2)
- SMARCE1 (SWI/SNF related BAF chromatin remodeling complex subunit E1)
- ACSM6 (acyl-CoA synthetase medium chain family member 6)
- ESCO2 (establishment of sister chromatid cohesion N-acetyltransferase 2)
- KAT6B (lysine acetyltransferase 6B)
- JADE2 (jade family PHD finger 2)
- ACSM5 (acyl-CoA synthetase medium chain family member 5)
- ZDHHC5 (zDHHC palmitoyltransferase 5)
- CERS5 (ceramide synthase 5)
- GLUL (glutamate-ammonia ligase)
- SPTSSB (serine palmitoyltransferase small subunit B)
- AGPAT4 (1-acylglycerol-3-phosphate O-acyltransferase 4)
- PRDX6 (peroxiredoxin 6)
- ZDHHC13 (zDHHC palmitoyltransferase 13)
- CERS3 (ceramide synthase 3)
- KAT8 (lysine acetyltransferase 8)
- NAT1 (N-acetyltransferase 1)
- ZDHHC1 (zDHHC palmitoyltransferase 1)
- ALAS1 (5'-aminolevulinate synthase 1)
- KAT7 (lysine acetyltransferase 7)
- CROT (carnitine O-octanoyltransferase)
- KAT6A (lysine acetyltransferase 6A)
- CDY1 (chromodomain Y-linked 1)
- BRPF3 (bromodomain and PHD finger containing 3)
- TMEM68 (transmembrane protein 68)
- SIRT7 (sirtuin 7)
- NXPE1 (neurexophilin and PC-esterase domain family member 1)
- CPT2 (carnitine palmitoyltransferase 2)
- ZDHHC21 (zDHHC palmitoyltransferase 21)
- GLYAT (glycine-N-acyltransferase)
- MCAT (malonyl-CoA-acyl carrier protein transacylase)
- ESCO1 (establishment of sister chromatid cohesion N-acetyltransferase 1)
- CERS6 (ceramide synthase 6)
- SH3GLB1 (SH3 domain containing GRB2 like, endophilin B1)
- MEAF6 (MYST/Esa1 associated factor 6)
- ELOVL5 (ELOVL fatty acid elongase 5)
- ABHD14B (abhydrolase domain containing 14B)
- ZDHHC20 (zDHHC palmitoyltransferase 20)
- ZDHHC14 (zDHHC palmitoyltransferase 14)
- JADE1 (jade family PHD finger 1)
- ACSM1 (acyl-CoA synthetase medium chain family member 1)
- PNPLA2 (patatin like domain 2, triacylglycerol lipase)
- ZDHHC11B (zDHHC palmitoyltransferase 11B (putative))
- PAFAH1B3 (platelet activating factor acetylhydrolase 1b catalytic subunit 3)
- BLOC1S1 (biogenesis of lysosomal organelles complex 1 subunit 1)
- PDHX (pyruvate dehydrogenase complex component X)
- ABHD8 (abhydrolase domain containing 8)
- PHF10 (PHD finger protein 10)
- ZDHHC23 (zDHHC palmitoyltransferase 23)
- CREBBP (CREB binding lysine acetyltransferase)
- ACSM3 (acyl-CoA synthetase medium chain family member 3)
- NMT1 (N-myristoyltransferase 1)
- DLST (dihydrolipoamide S-succinyltransferase)
- LIPT2 (lipoyl(octanoyl) transferase 2)
- AGPAT1 (1-acylglycerol-3-phosphate O-acyltransferase 1)
- ING3 (inhibitor of growth family member 3)
- ZDHHC16 (zDHHC palmitoyltransferase 16)
- CERS4 (ceramide synthase 4)
- HAT1 (histone acetyltransferase 1)
- ZDHHC6 (zDHHC palmitoyltransferase 6)
- HGSNAT (heparan-alpha-glucosaminide N-acetyltransferase)
- CASD1 (CAS1 domain sialic acid O acetyltransferase 1)
- TAF1 (TATA-box binding protein associated factor 1)
- ZDHHC9 (zDHHC palmitoyltransferase 9)
- NCOA1 (nuclear receptor coactivator 1)
- ZDHHC3 (zDHHC palmitoyltransferase 3)
- TADA2A (transcriptional adaptor 2A)
- MCM3AP (minichromosome maintenance complex component 3 associated protein)
- CRLS1 (cardiolipin synthase 1)
- ELOVL1 (ELOVL fatty acid elongase 1)
- GTF2B (general transcription factor IIB)
- NAA15 (N-alpha-acetyltransferase 15, NatA auxiliary subunit)
- FASN (fatty acid synthase)
- CPT1B (carnitine palmitoyltransferase 1B)
- DLAT (dihydrolipoamide S-acetyltransferase)
- PNPLA5 (patatin like domain 5, triacylglycerol lipase)
- CPT1A (carnitine palmitoyltransferase 1A)
- ABHD5 (abhydrolase domain containing 5, lysophosphatidic acid acyltransferase)
- ELOVL4 (ELOVL fatty acid elongase 4)

GO term: acyltransferase activity, transferring groups other than amino-acyl groups
Catalysis of the transfer of an acyl group, other than amino-acyl, from one compound (donor) to another (acceptor).
Identifier: GO:0016747
Synonyms: transferase activity, transferring acyl groups other than amino-acyl groups
Parent terms: is a acyltransferase activity
Child terms with annotated genes: acetyl-CoA C-acyltransferase activity (7); fatty acid synthase activity (1); 3-oxoacyl-[acyl-carrier-protein] synthase activity (2); fatty-acyl-CoA synthase activity (7); glycerol-3-phosphate O-acyltransferase activity (4); phosphatidylcholine-sterol O-acyltransferase activity (1); sterol O-acyltransferase activity (3); fatty acid elongase activity (7); carnitine O-acyltransferase activity (5); acetyltransferase activity (92); palmitoyltransferase activity (36); acylglycerol O-acyltransferase activity (34); serine O-acyltransferase activity (1); malonyltransferase activity (2); succinyltransferase activity (3); lipoyltransferase activity (1); myristoyltransferase activity (11); protein-cysteine S-acyltransferase activity (29); glucosaminyl-phosphatidylinositol O-acyltransferase activity (1); propanoyl-CoA C-acyltransferase activity (1); lipoyl(octanoyl) transferase activity (1); dihydrolipoamide branched chain acyltransferase activity (1); phospholipid:diacylglycerol acyltransferase activity (1); plasmalogen synthase activity (3); 1-alkenylglycerophosphoethanolamine O-acyltransferase activity (4); phosphatidylcholine-retinol O-acyltransferase activity (1); 1-acylglycerophosphocholine O-acyltransferase activity (11); 2-acylglycerophosphocholine O-acyltransferase activity (2); 1-alkylglycerophosphocholine O-acyltransferase activity (3); long-chain-alcohol O-fatty-acyltransferase activity (3); glycine N-benzoyltransferase activity (1); glycine N-choloyltransferase activity (1); retinol O-fatty-acyltransferase activity (5); sphingosine N-acyltransferase activity (7); propionyl-CoA C2-trimethyltridecanoyltransferase activity (1); tRNA N(6)-L-threonylcarbamoyladenine synthase activity (2); protein propionyltransferase activity (3); lysophospholipid acyltransferase activity (24); peptide N-succinyltransferase activity (1); peptide 2-hydroxyisobutyryltransferase activity (2); peptide glutaryltransferase activity (1); 1-acylglycerophosphoethanolamine O-acyltransferase activity (5); 1-acylglycerophosphoserine O-acyltransferase activity (7); omega-hydroxyceramide transacylase activity (1); NAD-dependent protein lipoamidase activity (1); NAD-dependent protein biotinidase activity (1); peptide serotonyltransferase activity (1); peptide dopaminyltransferase activity (1); peptide noradrenalinyltransferase activity (1); peptide histaminyltransferase activity (1); peptide lactyltransferase (CoA-dependent) activity (4); dihydrolipoyllysine-residue glutaryltransferase activity (1); peptide crotonyltransferase activity (3); peptide butyryltransferase activity (3); protein N-acyltransferase activity (51); NAD-dependent protein demyristoylase activity (2); NAD-dependent protein depalmitoylase activity (2); NAD-dependent protein lysine deacylase activity (6); NAD-dependent protein decrotonylase activity (1); bis(monoacylglycero)phosphate synthase activity (1)
